# GOBP_VASCULAR_ASSOCIATED_SMOOTH_MUSCLE_CELL_DIFFERENTIATION

Organism: Homo sapiens
Source: MSigDB 2026.2.Hs, GO biological process

vascular associated smooth muscle cell differentiation

Members (36):
EDNRA, HES1, MIR140, GATA6, NOTCH1, MIR100, APLNR, MIR1-1, MIR18A, NFATC3, MIR26A1, MIR424, ENG, ADM, MIR145, PDCD4, MIR15B, PDGFB, MIR125B1, EFEMP2, MESP1, VEGFA, CTH, MYOCD, NFATC2,
FGF9, KIT, HEY2, QKI, DNMT1, SOD2, MIR21, GPER1, NFATC1, RAMP2, MIR221

Exact source: GO:0035886
